Disease: Parasitic Liver Diseases
Species: Rattus norvegicus
Database: Rat Genome Database disease ontology annotations
Description: Liver diseases caused by infections with PARASITES, such as tapeworms (CESTODA) and flukes (TREMATODA).
Identifier: DOID:9003155
Synonyms: Parasitic Liver Disease
Parent terms: is a parasitic infectious disease; is a liver disease
Child terms with annotated genes: fascioliasis (2); Amebic Liver Abscess (5); hepatosplenic schistosomiasis (5); Hepatic Echinococcosis (7)
Evidence codes: ISO sequence orthology

Genes annotated directly (8):
- Tp53 (tumor protein p53): ISO from CTD PMID:22561520
- Gnas (GNAS complex locus): ISO from CTD PMID:22561520
- Kras (KRAS proto-oncogene, GTPase): ISO from CTD PMID:22561520
- Peg3 (paternally expressed 3): ISO from CTD PMID:22561520
- Smad4 (SMAD family member 4): ISO from CTD PMID:22561520
- Robo2 (roundabout guidance receptor 2): ISO from CTD PMID:22561520
- Rnf43 (ring finger protein 43): ISO from CTD PMID:22561520
- Kmt2c (lysine methyltransferase 2C): ISO from CTD PMID:22561520

Further genes annotated to more specific terms (17):
- Cd209a (CD209a molecule)
- Cd274 (CD274 molecule)
- Clec4m (C-type lectin domain family 4 member M)
- Ctsb (cathepsin B)
- Glud1 (glutamate dehydrogenase 1)
- Igf2 (insulin-like growth factor 2)
- Il2 (interleukin 2)
- Il23a (interleukin 23 subunit alpha)
- Krt18 (keratin 18)
- Mir146a (microRNA 146a)
- Pdcd1 (programmed cell death 1)
- RT1-Bb (RT1 class II, locus Bb)
- RT1-Db1 (RT1 class II, locus Db1)
- Serpinf1 (serpin family F member 1)
- Timd4 (T-cell immunoglobulin and mucin domain containing 4)
- Tlr2 (toll-like receptor 2)
- Tnf (tumor necrosis factor)
